Organism: Pseudomonas aeruginosa PAO1
Source: Gene Ontology annotations
Aspect: biological process
Evidence codes: IBA biological aspect of ancestor; IEA electronic annotation

Genes annotated directly (5):
- exbB2 (transporter ExbB): involved in, IBA
- exbB1 (transporter ExbB): involved in, IBA
- tolQ (translocation protein TolQ): involved in, IBA
- tolB (translocation protein TolB): involved in, IEA
- secA (preprotein translocase subunit SecA): involved in, IEA

GO term: protein import
The targeting and directed movement of proteins into a cell or organelle. Not all import involves an initial targeting event.
Identifier: GO:0017038
Synonyms: protein uptake
Parent terms: is a protein transport
